Set: regulation of cell division (GO:0051302)
Species: Caenorhabditis elegans
Database: WormEnrichr library GO Biological Process AutoRIF Predicted zscore
Set type: genes predicted for the term from their co-expression with genes already linked to it

Genes (200):
picc-1, ptr-2, cgh-1, rde-3, gon-14, chs-1, dut-1, cey-2, npp-9, pie-1, fem-3, zyg-11, F56C9.3, H31G24.3, pold-1, cpb-3, F45F2.10, trcs-2, puf-6, D1044.6, orc-1, C50E3.5, mbtr-1, F14D7.2, egg-2,
nasp-2, Y43E12A.3, zwl-1, nemp-1, memi-1, daz-1, gla-3, C27D9.1, F31F6.2, Y50D4C.6, puf-11, lotr-1, par-3, hpo-40, F46B6.5, ZK616.5, mip-2, memi-3, T12C9.7, snpc-1.2, dgtr-1, wee-1.3, num-1, daf-18, cyb-2.1,
zif-1, gldi-5, tbc-2, xnd-1, F52B5.2, gpd-1, puf-10, R05H10.3, neg-1, W06B4.1, sel-5, F33G12.3, F55A11.7, sumv-1, C08F8.3, nos-1, F26G5.1, F31F6.1, T22D1.5, air-1, lin-54, apx-1, mex-1, egg-1, wago-1,
era-1, ifet-1, Y18D10A.11, mina-1, F56C9.6, lex-1, wdr-5.3, C27C12.3, meg-2, puf-3, ima-1, meg-3, gpd-4, F14H3.5, T13F2.6, mig-5, spn-4, cpna-3, puf-7, rmh-1, zipt-7.1, pqn-59, ced-3, H04D03.2, plk-1,
rme-2, glp-1, C50B6.3, skr-17, C01F1.6, hop-1, F02E8.4, rga-3, cdc-48.1, nefr-1, cye-1, deps-1, F07H5.10, mei-1, egg-3, rnp-8, puf-5, hsr-9, egg-6, fem-2, tcab-1, oops-1, oma-2, cey-3, hxk-1,
dnj-5, mrp-4, F55A12.5, C50F2.2, set-14, gln-6, samp-1, mip-1, C04B4.2, usip-1, ergo-1, T24D1.2, sun-1, tbx-36, tdpt-1, fbxa-170, sqv-5, C01G8.1, F41G3.6, meg-1, rcor-1, mcm-2, mex-5, pos-1, T05F1.2,
cdc-25.1, meg-4, sup-17, larp-5, trcs-1, gyg-2, memi-2, mex-6, icp-1, ari-1.4, C16C8.12, F23D12.2, pup-2, gln-5, W03C9.2, ima-2, cpg-1, rskn-1, cbd-1, kin-4, mes-1, T24D1.3, ntl-2.2, marc-3, hrde-1,
acs-13, tdc-1, inx-22, gex-5, abi-1, C49F5.6, F26G1.1, gls-1, mre-11, cyb-2.2, ent-5, pgap-1, T07C4.3, aka-1, F48A11.4, tbp-1, gld-3, dvc-1, K12D12.5, fsn-1, R04D3.3, K09E3.7, sip-1, gras-1, F19B10.5
